GO term: regulation of gliogenesis
Species: Gallus gallus
Database: Gene Ontology annotations
Description: Any process that modulates the frequency, rate or extent of gliogenesis, the formation of mature glia.
Identifier: GO:0014013
Parent terms: is a regulation of neurogenesis
Regulates: regulates gliogenesis
Child terms with annotated genes: negative regulation of gliogenesis (11); positive regulation of gliogenesis (15)
Aspect: biological process
Evidence codes: IBA biological aspect of ancestor

Genes annotated directly (2):
- NF2L (neurofibromin 2-like): involved in, IBA
- NF2 (neurofibromin 2): involved in, IBA

Further genes annotated to more specific terms (24):
SOX10 LOC101748577 BIN1 WNT2B SOX8 NR1D1 PRKCI NOG QKI SOX11 PRKCH NOTCH1 ATOH1 ZNF365 GDPD2 CNTF TNFRSF1B PLAG1 CLCF1 HES1 TGFB1 CNTFR LRP2 DAAM2
